# Hyper LDL cholesterolaemia

Organism: Homo sapiens
Source: DisGeNET, all sources
Class: Disease or Syndrome

Score below 0.1, mostly text-mined (20):
- CDSN (corneodesmosin)
- IL6R (interleukin 6 receptor)
- ILF3 (interleukin enhancer binding factor 3)
- ATXN2 (ataxin 2)
- UCP1 (uncoupling protein 1)
- ZPR1 (ZPR1 zinc finger)
- RIPOR2 (RHO family interacting cell polarization regulator 2)
- GIT2 (GIT ArfGAP 2)
- KIAA0319 (KIAA0319)
- TOMM40 (translocase of outer mitochondrial membrane 40)
- UBD (ubiquitin like modifier D)
- SLC17A3 (solute carrier family 17 member 3)
- BTN2A1 (butyrophilin subfamily 2 member A1)
- UBE2Z (ubiquitin conjugating enzyme E2 Z)
- NAA25 (N-alpha-acetyltransferase 25, NatB auxiliary subunit)
- ALPK1 (alpha kinase 1)
- TCHP (trichoplein keratin filament binding)
- PSRC1 (proline and serine rich coiled-coil 1)
- OSBPL10 (oxysterol binding protein like 10)
- IFNL3 (interferon lambda 3)

UMLS: C2242712
